Organism: Homo sapiens
Source: Harmonizome dataset DisGeNET Gene-Phenotype Associations
Set type: phenotype
Association: gene-phenotype associations curated from genetic association studies
Measurement: genetic association by data aggregation from genome-wide association and other genetic association studies

Genes (12):
- COL6A1 (collagen type VI alpha 1 chain)
- POP1 (POP1 ribonuclease P/MRP subunit)
- DYM (dymeclin)
- WNT4 (Wnt family member 4)
- CHST3 (carbohydrate sulfotransferase 3)
- FUCA1 (alpha-L-fucosidase 1)
- PTPN11 (protein tyrosine phosphatase non-receptor type 11)
- CILK1 (ciliogenesis associated kinase 1)
- BRAF (B-Raf proto-oncogene, serine/threonine kinase)
- TRAPPC2 (trafficking protein particle complex subunit 2)
- XYLT2 (xylosyltransferase 2)
- MAP2K1 (mitogen-activated protein kinase kinase 1)

Set: Shield Chest
A broad chest. (Human Phenotype Ontology, HP_0000914)
Link: https://www.disgenet.org/browser/0/1/0/C1834124
